mitochondrial DNA depletion syndrome 5
Rattus norvegicus, Rat Genome Database disease ontology annotations

A mitochondrial DNA depletion syndrome that is characterized by infantile onset of hypotonia, progressive neurologic deterioration, a hyperkinetic-dystonic movement disorder, external ophthalmoplegia, deafness, and variable renal tubular dysfunction, and has material basis in autosomal recessive inheritance of homozygous or compound heterozygous mutation in the beta subunit of the succinate-CoA ligase gene on chromosome 13q14.

Identifier: DOID:0080124
Synonyms: mitochondrial DNA depletion syndrome 5 (encephalomyopathic with or without methylmalonic aciduria); MITOCHONDRIAL DNA DEPLETION SYNDROME, ENCEPHALOMYOPATHIC FORM WITH METHYLMALONIC ACIDURIA; mitochondrial DNA depletion syndrome, encephalomyopathic form, with methylmalonic aciduria, autosomal recessive; mitochondrial DNA depletion syndrome, encephalomyopathic form, with or without methylmalonic aciduria, autosomal recessive, SUCLA2-related; MTDPS5; SUCLA2-RELATED CONDITION
Parent terms: is a autosomal recessive disease; is a mitochondrial DNA depletion syndrome; is a mitochondrial encephalomyopathy; is a amino acid metabolic disorder
Evidence codes: ISO sequence orthology; ISS sequence or structural similarity

Genes annotated directly (2):
- Rcbtb2 (RCC1 and BTB domain containing protein 2): ISO from ClinVar PMID:15877282
- Sucla2 (succinate-CoA ligase ADP-forming subunit beta): ISO from OMIM; ISO from ClinVar PMID:15877282; ISS from MouseDO
